Phenotype: muscle hemorrhage
Species: Mus musculus
Database: Mouse Genome Informatics, Mammalian Phenotype annotations of single-gene genotypes
Description: bleeding into one or more muscles
Identifier: MP:0031136
Synonyms: intramuscular haemorrhage; intramuscular hemorrhage; muscle haemorrhage
Parent terms: is a internal hemorrhage; is a abnormal muscle physiology

Genes whose perturbation gives this phenotype (1):
- Vkorc1 (vitamin K epoxide reductase complex, subunit 1): Vkorc1<tm1.1Jobg>/Vkorc1<tm1.1Jobg> PMID:19492146
